# actin filament network formation

Organism: Mus musculus
Source: Gene Ontology annotations
Aspect: biological process
Evidence codes: IBA biological aspect of ancestor; IDA direct assay; IEA electronic annotation; IMP mutant phenotype; ISO sequence orthology; ISS sequence or structural similarity; NAS non-traceable author statement

The assembly of a network of actin filaments; actin filaments on different axes and with differing orientations are crosslinked together to form a mesh of filaments.

Genes annotated directly (12):
- Dnm2 (dynamin 2): involved in, ISO
- Cobl (cordon-bleu WH2 repeat): involved in, IDA PMID:17956734; IBA
- Fhod3 (formin homology 2 domain containing 3): acts upstream of or within, IDA PMID:22509354
- Ilk (integrin linked kinase): involved in, IEA; ISO
- Parva (parvin, alpha): involved in, IEA; ISO
- Espn (espin): involved in, NAS PMID:15024034
- Carmil2 (capping protein regulator and myosin 1 linker 2): involved in, ISS; ISO
- Carmil1 (capping protein regulator and myosin 1 linker 1): involved in, ISS; IEA; ISO
- Actn1 (actinin, alpha 1): involved in, IEA; ISO
- Lims1 (LIM and senescent cell antigen-like domains 1): involved in, ISO
- Arpc5 (actin related protein 2/3 complex, subunit 5): involved in, ISO
- Bloc1s6 (biogenesis of lysosomal organelles complex-1, subunit 6, pallidin): involved in, IMP PMID:19116644

Genes annotated directly: involved in, IBA (5):
Lcp1, Pls1, Pls3, Spire1, Spire2

Identifier: GO:0051639
Synonyms: actin gel biosynthesis; actin gel formation
Parent terms: is a actin filament organization
